retinitis pigmentosa 88
Danio rerio, Alliance of Genome Resources disease annotations

A retinitis pigmentosa characterized by night blindness and constriction of peripheral visual fields, with mildly reduced visual acuity that has material basis in homozygous or compound heterozygous mutation in the RP1L1 gene on chromosome 8p23.1.

Identifier: DOID:0112145
Synonyms: RP88
Parent terms: is a autosomal recessive disease; is a retinitis pigmentosa
Evidence codes: IEA electronic annotation

Associated genes (2):
- rp1l1a (rp1 like 1a): implicated via orthology, IEA based on RP1L1 (Hsa)
- rp1l1b (rp1 like 1b): implicated via orthology, IEA based on RP1L1 (Hsa)
